phosphatidylglycerol biosynthetic process
Aspergillus nidulans FGSC A4, Gene Ontology annotations

The chemical reactions and pathways resulting in the formation of phosphatidylglycerols, any of a class of phospholipids in which the phosphatidyl group is esterified to the hydroxyl group of glycerol.

Identifier: GO:0006655
Synonyms: phosphatidylglycerol anabolism; phosphatidylglycerol biosynthesis; phosphatidylglycerol formation; phosphatidylglycerol synthesis
Parent terms: is a phosphatidylglycerol metabolic process; is a glycerophospholipid biosynthetic process
Child terms with annotated genes: cardiolipin biosynthetic process (5)
Aspect: biological process
Evidence codes: IEA electronic annotation

Genes annotated directly (1):
- ANIA_02261 (CDP-diacylglycerol--glycerol-3-phosphate 3-phosphatidyltransferase): involved in, IEA

Further genes annotated to more specific terms (4):
ANIA_00716 ANIA_02008 ANIA_06580 ANIA_10699
